Organism: Caenorhabditis elegans
Source: WormEnrichr library Anatomy GeneRIF
Set type: genes linked to the term through PubMed papers that mention both

Genes (23):
abl-1, cdh-4, die-1, egl-20, fozi-1, gpa-16, hlh-16, lim-6, lsy-2, lsy-22, lsy-6, mab-5, mig-21, mys-1, ncx-9, nhr-67, ptp-3, ref-1, sdn-1, unc-37, unc-40, vab-1, vab-2

Gene set: left-right
